Organism: Homo sapiens
Source: miEAA, GO Annotations indirect mature

microRNAs (258):
hsa-let-7a-2-3p, hsa-let-7a-5p, hsa-let-7d-5p, hsa-let-7g-3p, hsa-miR-101-3p, hsa-miR-106a-5p, hsa-miR-106b-5p, hsa-miR-1205, hsa-miR-122-5p, hsa-miR-1227-3p, hsa-miR-1229-5p, hsa-miR-1238-3p, hsa-miR-1247-3p, hsa-miR-125a-3p, hsa-miR-1260b, hsa-miR-1263, hsa-miR-1268a, hsa-miR-1268b, hsa-miR-127-5p, hsa-miR-1273h-5p, hsa-miR-1276, hsa-miR-128-3p, hsa-miR-1297, hsa-miR-1304-3p, hsa-miR-1306-5p,
hsa-miR-1307-3p, hsa-miR-130a-3p, hsa-miR-144-3p, hsa-miR-149-3p, hsa-miR-150-3p, hsa-miR-15a-5p, hsa-miR-15b-5p, hsa-miR-16-5p, hsa-miR-17-5p, hsa-miR-1827, hsa-miR-190a-3p, hsa-miR-1910-3p, hsa-miR-195-5p, hsa-miR-196a-5p, hsa-miR-197-5p, hsa-miR-199a-5p, hsa-miR-20a-5p, hsa-miR-216a-5p, hsa-miR-216b-5p, hsa-miR-219b-3p, hsa-miR-222-3p, hsa-miR-224-3p, hsa-miR-25-5p, hsa-miR-2681-3p, hsa-miR-26a-5p,
hsa-miR-26b-5p, hsa-miR-27b-3p, hsa-miR-297, hsa-miR-298, hsa-miR-302b-5p, hsa-miR-302d-5p, hsa-miR-302f, hsa-miR-30b-3p, hsa-miR-30c-1-3p, hsa-miR-30c-2-3p, hsa-miR-3120-3p, hsa-miR-3132, hsa-miR-3135b, hsa-miR-3154, hsa-miR-3192-5p, hsa-miR-3197, hsa-miR-3199, hsa-miR-320e, hsa-miR-328-3p, hsa-miR-335-5p, hsa-miR-34a-5p, hsa-miR-34c-5p, hsa-miR-3606-5p, hsa-miR-361-5p, hsa-miR-3612,
hsa-miR-3617-3p, hsa-miR-3620-3p, hsa-miR-3646, hsa-miR-365a-5p, hsa-miR-365b-5p, hsa-miR-3662, hsa-miR-3665, hsa-miR-3672, hsa-miR-3688-3p, hsa-miR-3689a-3p, hsa-miR-3689b-3p, hsa-miR-3689c, hsa-miR-3689d, hsa-miR-374a-3p, hsa-miR-377-5p, hsa-miR-3908, hsa-miR-3924, hsa-miR-3928-5p, hsa-miR-3929, hsa-miR-3945, hsa-miR-423-3p, hsa-miR-424-3p, hsa-miR-424-5p, hsa-miR-4252, hsa-miR-4253,
hsa-miR-4282, hsa-miR-4284, hsa-miR-4292, hsa-miR-4307, hsa-miR-4308, hsa-miR-4311, hsa-miR-4316, hsa-miR-4327, hsa-miR-4432, hsa-miR-4434, hsa-miR-4438, hsa-miR-4465, hsa-miR-4478, hsa-miR-4484, hsa-miR-4486, hsa-miR-4495, hsa-miR-449a, hsa-miR-449b-5p, hsa-miR-4516, hsa-miR-4522, hsa-miR-4537, hsa-miR-455-3p, hsa-miR-4635, hsa-miR-4638-5p, hsa-miR-4649-3p,
hsa-miR-4649-5p, hsa-miR-4662a-5p, hsa-miR-4684-3p, hsa-miR-4698, hsa-miR-4709-3p, hsa-miR-4710, hsa-miR-4722-5p, hsa-miR-4728-5p, hsa-miR-4768-3p, hsa-miR-4772-3p, hsa-miR-4777-3p, hsa-miR-4781-3p, hsa-miR-4786-5p, hsa-miR-4793-3p, hsa-miR-484, hsa-miR-485-5p, hsa-miR-487a-5p, hsa-miR-487b-5p, hsa-miR-490-5p, hsa-miR-497-5p, hsa-miR-5001-3p, hsa-miR-500a-5p, hsa-miR-5011-5p, hsa-miR-504-3p, hsa-miR-508-5p,
hsa-miR-509-3p, hsa-miR-5093, hsa-miR-513a-5p, hsa-miR-513c-5p, hsa-miR-514b-5p, hsa-miR-5186, hsa-miR-5196-3p, hsa-miR-520c-3p, hsa-miR-522-3p, hsa-miR-532-3p, hsa-miR-545-3p, hsa-miR-545-5p, hsa-miR-548a-3p, hsa-miR-548ad-3p, hsa-miR-548ar-3p, hsa-miR-548au-3p, hsa-miR-548az-3p, hsa-miR-548e-3p, hsa-miR-548f-3p, hsa-miR-548q, hsa-miR-550b-2-5p, hsa-miR-551b-5p, hsa-miR-552-3p, hsa-miR-558, hsa-miR-5582-3p,
hsa-miR-5584-5p, hsa-miR-562, hsa-miR-567, hsa-miR-5690, hsa-miR-5696, hsa-miR-5697, hsa-miR-5698, hsa-miR-5703, hsa-miR-579-3p, hsa-miR-583, hsa-miR-589-3p, hsa-miR-605-5p, hsa-miR-6073, hsa-miR-6086, hsa-miR-6134, hsa-miR-622, hsa-miR-6499-3p, hsa-miR-650, hsa-miR-6502-3p, hsa-miR-6504-3p, hsa-miR-6511a-5p, hsa-miR-6512-3p, hsa-miR-6516-5p, hsa-miR-657, hsa-miR-658,
hsa-miR-661, hsa-miR-664b-3p, hsa-miR-665, hsa-miR-670-3p, hsa-miR-6717-5p, hsa-miR-6720-5p, hsa-miR-6722-5p, hsa-miR-6729-5p, hsa-miR-6740-5p, hsa-miR-6741-3p, hsa-miR-6746-5p, hsa-miR-6765-5p, hsa-miR-6770-5p, hsa-miR-6771-5p, hsa-miR-6779-5p, hsa-miR-6780a-3p, hsa-miR-6780a-5p, hsa-miR-6785-5p, hsa-miR-6787-3p, hsa-miR-6788-5p, hsa-miR-6791-5p, hsa-miR-6799-5p, hsa-miR-6806-3p, hsa-miR-6808-5p, hsa-miR-6819-3p,
hsa-miR-6838-5p, hsa-miR-6847-3p, hsa-miR-6849-3p, hsa-miR-6851-5p, hsa-miR-6854-5p, hsa-miR-6862-5p, hsa-miR-6864-3p, hsa-miR-6877-3p, hsa-miR-6880-5p, hsa-miR-6881-3p, hsa-miR-6883-5p, hsa-miR-6884-5p, hsa-miR-6889-3p, hsa-miR-6890-3p, hsa-miR-6893-5p, hsa-miR-7106-5p, hsa-miR-7111-3p, hsa-miR-7151-3p, hsa-miR-7152-3p, hsa-miR-7160-5p, hsa-miR-744-3p, hsa-miR-766-3p, hsa-miR-7703, hsa-miR-7843-3p, hsa-miR-7847-3p,
hsa-miR-8052, hsa-miR-887-5p, hsa-miR-890, hsa-miR-92a-3p, hsa-miR-939-3p, hsa-miR-940, hsa-miR-944, hsa-miR-98-5p

microRNA set: neuron remodeling (GO:0016322)
